Organism: Homo sapiens
Source: TransmiR v3, ChIP-seq

Level 1: binding at a predicted promoter (114):
- hsa-mir-101-1
- hsa-mir-10392
- hsa-mir-10397
- hsa-mir-107
- hsa-mir-10a
- hsa-mir-1179
- hsa-mir-1180
- hsa-mir-12121
- hsa-mir-12136
- hsa-mir-1271
- hsa-mir-129-2
- hsa-mir-1302-10
- hsa-mir-1302-3
- hsa-mir-132
- hsa-mir-1469
- hsa-mir-146b
- hsa-mir-1843
- hsa-mir-1914
- hsa-mir-193b
- hsa-mir-212
- hsa-mir-23a
- hsa-mir-24-2
- hsa-mir-26a-2
- hsa-mir-26b
- hsa-mir-27a
- hsa-mir-3128
- hsa-mir-3134
- hsa-mir-3139
- hsa-mir-3143
- hsa-mir-3185
- hsa-mir-3188
- hsa-mir-337
- hsa-mir-365a
- hsa-mir-3661
- hsa-mir-3666
- hsa-mir-3671
- hsa-mir-3677
- hsa-mir-3680-2
- hsa-mir-3913-1
- hsa-mir-3913-2
- hsa-mir-3919
- hsa-mir-3928
- hsa-mir-3940
- hsa-mir-3978
- hsa-mir-4488
- hsa-mir-4501
- hsa-mir-4516
- hsa-mir-4520-2
- hsa-mir-4638
- hsa-mir-4640
- hsa-mir-4660
- hsa-mir-4669
- hsa-mir-4706
- hsa-mir-4710
- hsa-mir-4713
- hsa-mir-4746
- hsa-mir-4753
- hsa-mir-4757
- hsa-mir-4764
- hsa-mir-4785
- hsa-mir-4793
- hsa-mir-491
- hsa-mir-4999
- hsa-mir-5004
- hsa-mir-5087
- hsa-mir-5188
- hsa-mir-5194
- hsa-mir-548ar
- hsa-mir-548v
- hsa-mir-563
- hsa-mir-568
- hsa-mir-5690
- hsa-mir-5787
- hsa-mir-582
- hsa-mir-607
- hsa-mir-6077
- hsa-mir-6089-1
- hsa-mir-620
- hsa-mir-626
- hsa-mir-629
- hsa-mir-641
- hsa-mir-647
- hsa-mir-6501
- hsa-mir-6505
- hsa-mir-6513
- hsa-mir-6516
- hsa-mir-652
- hsa-mir-6529
- hsa-mir-661
- hsa-mir-665
- hsa-mir-670
- hsa-mir-6717
- hsa-mir-6730
- hsa-mir-6736
- hsa-mir-6740
- hsa-mir-6757
- hsa-mir-6772
- hsa-mir-6773
- hsa-mir-6810
- hsa-mir-6862-2
- hsa-mir-6872
- hsa-mir-6883
- hsa-mir-7-2
- hsa-mir-760
- hsa-mir-7703
- hsa-mir-8075
- hsa-mir-8085
- hsa-mir-8089
- hsa-mir-9-1
- hsa-mir-9-2
- hsa-mir-92b
- hsa-mir-940
- hsa-mir-95
- hsa-mir-9718

Level 2: binding at a promoter supported by high-throughput data (178):
hsa-mir-4762, hsa-let-7e, hsa-mir-4755, hsa-mir-6768, hsa-mir-3163, hsa-mir-632, hsa-mir-6802, hsa-mir-7109, hsa-mir-1182, hsa-mir-1303, hsa-mir-4448, hsa-mir-4449, hsa-mir-8066, hsa-mir-6780a, hsa-mir-6832, hsa-let-7f-1, hsa-mir-616, hsa-mir-1255b-2, hsa-mir-744, hsa-mir-7-1, hsa-mir-554, hsa-mir-106b, hsa-mir-664b, hsa-mir-6894, hsa-mir-569,
hsa-mir-3652, hsa-mir-6866, hsa-mir-30b, hsa-mir-4781, hsa-mir-3181, hsa-mir-4511, hsa-mir-96, hsa-mir-3192, hsa-mir-6778, hsa-mir-4653, hsa-mir-7106, hsa-mir-548d-1, hsa-mir-3917, hsa-let-7i, hsa-mir-6806, hsa-mir-30d, hsa-mir-1290, hsa-mir-548e, hsa-mir-588, hsa-mir-1278, hsa-mir-378d-2, hsa-mir-555, hsa-mir-6840, hsa-mir-499a, hsa-mir-3909,
hsa-mir-635, hsa-mir-6819, hsa-mir-5706, hsa-mir-6759, hsa-mir-449b, hsa-mir-6735, hsa-mir-183, hsa-mir-3684, hsa-mir-32, hsa-mir-6767, hsa-mir-6798, hsa-mir-3189, hsa-mir-4512, hsa-mir-182, hsa-mir-6878, hsa-mir-5588, hsa-mir-6803, hsa-mir-6836, hsa-mir-103a-2, hsa-mir-1255a, hsa-mir-340, hsa-mir-676, hsa-mir-548aw, hsa-mir-4803, hsa-mir-125a,
hsa-mir-30c-1, hsa-mir-5094, hsa-mir-4457, hsa-mir-6786, hsa-mir-6779, hsa-mir-5047, hsa-mir-4504, hsa-mir-640, hsa-mir-4666a, hsa-mir-4731, hsa-mir-6814, hsa-let-7a-1, hsa-mir-4730, hsa-mir-3157, hsa-mir-4796, hsa-mir-6859-3, hsa-mir-1183, hsa-mir-6749, hsa-mir-4709, hsa-mir-2909, hsa-mir-25, hsa-mir-3132, hsa-mir-4438, hsa-mir-5697, hsa-mir-324,
hsa-mir-6785, hsa-mir-6877, hsa-mir-6797, hsa-mir-593, hsa-mir-30e, hsa-mir-6755, hsa-mir-6761, hsa-mir-933, hsa-mir-4427, hsa-mir-4665, hsa-mir-6726, hsa-mir-3655, hsa-mir-6734, hsa-mir-6762, hsa-mir-5006, hsa-mir-3150a, hsa-mir-6804, hsa-mir-4738, hsa-mir-1236, hsa-mir-1289-1, hsa-mir-5687, hsa-mir-2276, hsa-mir-6838, hsa-mir-598, hsa-mir-6719,
hsa-mir-6791, hsa-mir-6895, hsa-mir-4750, hsa-mir-4769, hsa-mir-636, hsa-mir-6729, hsa-mir-4727, hsa-mir-548t, hsa-mir-449c, hsa-mir-6728, hsa-mir-3064, hsa-mir-4747, hsa-mir-7705, hsa-let-7d, hsa-mir-6827, hsa-mir-3653, hsa-mir-762, hsa-mir-4517, hsa-mir-1322, hsa-mir-1249, hsa-mir-4329, hsa-mir-5009, hsa-mir-320a, hsa-mir-33a, hsa-mir-5584,
hsa-mir-6515, hsa-mir-4695, hsa-mir-4458, hsa-mir-6750, hsa-mir-548k, hsa-mir-922, hsa-mir-1913, hsa-mir-6125, hsa-mir-6776, hsa-mir-3659, hsa-mir-6799, hsa-mir-630, hsa-mir-3177, hsa-mir-3939, hsa-mir-1539, hsa-mir-6831, hsa-mir-3656, hsa-mir-6861, hsa-mir-449a, hsa-mir-551b, hsa-mir-1281, hsa-mir-942, hsa-mir-99b, hsa-mir-548h-3, hsa-mir-5089,
hsa-mir-6741, hsa-mir-93, hsa-mir-6766

Transcription factor: ZFP2 (ZFP2 zinc finger protein)
